Organism: Homo sapiens
Source: UniBind robust binding sites (part 4 of 12)
Method: ChIP-seq peaks with a well-placed motif match, within 1000 bases of a transcription start site; from most of the collection's experiments

Genes with a site, most supported first, continued:
ENSG00000279708, MIR9-3, MESP2, GDPGP1, CIB1, ENSG00000284626, CRTC3, LINC02348, LUC7L, PIGQ, ENSG00000282907, STUB1, JMJD8, RPUSD1, CHTF18, LMF1, ENSG00000260702, TSR3, GNPTG, TMEM204, NUBP2, CASKIN1, TEDC2, KREMEN2, ENSG00000289281,
LOC124900372, OR1F1, ADCY9, UBALD1, BFAR, PKD1P6, AC126763.1, MIR3180-4, BMERB1, CEP20, LYRM1, ABCA15P, KDM8, NFATC2IP, ENSG00000279583, PAGR1, YPEL3, YPEL3-DT, GDPD3, TBC1D10B, ENSG00000260678, ENSG00000280160, KAT8, AC135050.5, N4BP1,
ENSG00000289119, CBLN1, SYNAGE, ZNF423, ENSG00000260057, ENSG00000245694, MMP2, SLC6A2, NUP93, NUP93-DT, CCDC102A, USB1, ZNF319, GINS3, AC009118.2, NDRG4, CNOT1, ENSG00000260851, CIAO2B, TRADD, HSF4, SLC9A5, RIPOR1, AC027682.6, GFOD2,
EDC4, NFATC3, HAS3, NFAT5, MIR1538, FCSK, ZNF23, ENSG00000247324, ZNF19, MLKL, AC099524.1, OSGIN1, USP10, C16orf95, C16orf95-DT, MAP1LC3B, BANP, AC134312.6, CDH15, ANKRD11, RPL13, ENSG00000200084, MYO1C, PRPF8, AC130343.2,
MNT, HASPIN, ANKFY1, MINK1, AC004771.4, KIF1C, INCA1, RABEP1, NLRP1, PHF23, GPS2, AC113189.1, FXR2, ALOXE3, ENSG00000279152, LINC00324, RANGRF, RPL26, ENSG00000263809, ENSG00000288750, ADPRM, ZNF18, ENSG00000289910, ENSG00000279660, NEK4P2,
MED9, DRG2, LLGL1, SHMT1, PRPSAP2, ENSG00000289213, EPN2, AC015726.2, SPECC1, SPECC1-DT, USP22, TMEM11, TMEM11-DT, LINC02693, BLTP2, FLOT2, AC024267.6, NUFIP2, TP53I13, ENSG00000290082, GIT1, AC005562.1, ENSG00000277511, RHOT1, LNCMB1,
MYO1D, MYO1D-DT, TAF15, AC015849.2, ENSG00000289110, SYNRG, AC243585.2, SOCS7, MLLT6, CISD3, PCGF2, PIP4K2B, CDK12, MIEN1, IGFBP4, GHDC, AC099811.5, RPL27, ARL4D, KIF18B, ENSG00000267334, C1QL1, MAP3K14, ENSG00000264070, KANSL1,
ENSG00000261575, ENSG00000291018, GOSR2, ENSG00000261886, ENSG00000262633, ENSG00000291209, RPRML, CDC27, KPNB1-DT, HOXB9, UBE2Z, ENSG00000248278, NGFR, ENSG00000250282, H1-9P, ACSF2, TOM1L1, COX11, STXBP4, DYNLL2, DYNLL2-DT, MKS1, LOC105371841, LOC124904154, ENSG00000290039,
LOC100996660, AC025048.7, ENSG00000267280, TBX2, AC005746.2, INTS2, LOC107985020, AC005828.3, KCNH6, STRADA, ICAM2, AXIN2, HELZ, ENSG00000266473, PSMD12, KCNJ2, MRPL58, ATP5PD, ENSG00000267737, TIMP2, CANT1, C1QTNF1-AS1, GAA, CHMP6, ENSG00000280351,
BAIAP2, NPB, AC132872.2, TEX19, CYBC1, AC132938.6, NDC80, METTL4, ZBTB14, RAB12, TWSG1, TWSG1-DT, AP001033.3, GNAL, GREB1L, GREB1L-DT, MIB1, GATA6-AS1, GATA6, RIOK3, CDH2, ASXL3, GALNT1, EPG5, HDHD2,
SMAD7, CXXC1, FECH, SEC11C, RNF152, TNFRSF11A, SOCS6, AC123786.3, ENSG00000286186, MIER2, POLRMT, ARID3A, ATP5F1D, REEP6, PCSK4, ABHD17A, MKNK2, GNA11, ENSG00000252408, PIP5K1C, MPND, ENSG00000267980, FEM1A, KDM4B, MCOLN1,
SNAPC2, ENSG00000266950, S1PR2, SLC44A2, MIR199A1, SPC24, FBXW9, RNASEH2A, FARSA, IL27RA, AC022098.2, ADGRL1, ENSG00000266913, PKN1, GIPC1, NDUFB7, SLC35E1, LOC105372295, ABHD8, MPV17L2, SSBP4, UPF1, ZNF429, CCNE1, ENSG00000267475,
NUDT19, ENSG00000289378, PEPD, ENSG00000288942, ZNF420, AC010632.1, LINC01535, ZNF875, ECH1, SUPT5H, DYRK1B, SPTBN4, ITPKC, AXL, CCDC97, LOC105372401, TMEM91, ATP1A3, ENSG00000285505, DEDD2, ZNF526, ENSG00000213904, ZNF575, NECTIN2, CLASRP,
ENSG00000267395, PNMA8A, HNRNPMP2, NPAS1, TMEM160, BICRA, BICRA-AS2, LIG1, ZSWIM9, AC022154.1, MAMSTR, BCAT2, HSD17B14, GYS1, PIH1D1, ALDH16A1, SNORD35B, KCNC3, ZNF432, AC011468.5, ZNF83, LOC122539214, ZNF761, TPM3P9, LENG9,
BRSK1, AC020922.4, KMT5C, ZNF865, ZSCAN5A-AS1, ZNF543, A1BG-AS1, ZNF837, ZNF324B, ZNF446, AC012313.7, SLC27A5, AC012313.9, SH3YL1, ACP1, MYT1L, ENSG00000290112, ENSG00000288786, TRAPPC12, ADI1, LOC124907725, RNF144A, ENSG00000236008, ASAP2, ADAM17,
ENSG00000271855, TRIB2, AC009486.2, LAPTM4A, ENSG00000223734, AC012506.2, WDCP, PFN4, DNMT3A, SLC35F6, DPYSL5, PREB, EIF2B4, DPY30, ENSG00000288937, RASGRP3, HEATR5B, GPATCH11, EIF2AK2, SULT6B1, CEBPZOS, SOS1, MAP4K3, MAP4K3-DT, KCNG3,
MTA3, PRKCE, MSH2, FBXO11, NRXN1, REL, REL-DT, PUS10, PEX13, B3GNT2, AC012368.1, SLC1A4, LOC105369167, MEIS1, ANTXR1, ENSG00000277764, RAB11FIP5, AC010913.1, CCT7, STAMBP, INO80B, INO80B-WBP1, MRPL53, TLX2, TMSB10,
ZNF892, ENSG00000289370, SNRNP200, CNNM3, ENSG00000289135, ANKRD39, ANKRD36B, INPP4A, MITD1, MRPL30, CHST10, TBC1D8, TBC1D8-AS1, TSLIG2, ENSG00000272994, NCK2, ENSG00000234997, CYP27C1, ERCC3, AC068282.1, MAP3K2, MAP3K2-DT, LIMS2, GPR17, MZT2B,
MGAT5, MCM6, NXPH2, ENSG00000232606, ENSG00000287115, ORC4, MBD5, CACNB4, AC079790.1, GALNT13, GPD2, MIR4785, TANK, ENSG00000224467, COBLL1, CSRNP3, BBS5, ENSG00000251569, GORASP2, ITGA6, RAPGEF4, SP3, ENSG00000280414, LNPK, HOXD3,
HOXD1, HAGLR, MIR7704, NCKAP1, OSGEPL1, OSGEPL1-AS1, AKAP19, SATB2-AS1, CFLAR, BMPR2, KLF7, UNC80, RPE, PECR, TMEM169, XRCC5, DIRC3, TNS1, PNKD, RETREG2, ATG9A, CHPF, TMEM198, RNF228, CUL3,
AC017104.1, COPS7B, DGKD, MLPH, ENSG00000289261, RAMP1, PPP1R7, PASK, AL034548.1, TBC1D20, PSMF1, IDH3B, ENSG00000228293, LZTS3, ENSG00000289183, DNAAF9, AP5S1, PANK2, ENSG00000229539, SMOX, CDS2, FERMT1, ENSG00000229766, ANKEF1, BTBD3,
SEL1L2, MACROD2, ZNF133, INSM1, CST3, ENSG00000279322, ENSG00000226465, HM13-AS1, TPX2, ENSG00000289492, PDRG1, XPOTP1, MYH7B, GSS, DLGAP4, DLGAP4-AS1, NDRG3, MTCL2, PLCG1, PLCG1-AS1, TTPAL, AL118522.1, YWHAB, AL008725.1, PABPC1L,
PLTP, PCIF1, AL162458.1, ZNF335, SLC35H1, LOC124904917, ZNF334, ZMYND8, ENSG00000289848, SULF2, DDX27, UBE2V1, LINC01275, BCAS4, ATP9A, RBM38, PMEPA1, NKILA, PRELID3B, TAF4, MTG2, ENSG00000289537, KCNQ2, RTEL1, DNAJC5,
OPRL1, RGS19, PCMTD2, ANKRD20A18P, BTG3, MIS18A, IFNGR2, ENSG00000237945, RCAN1, CBR3-AS1, CHAF1B, CLDN14-AS1, ENSG00000289221, KCNJ6, AP001619.1, ENSG00000288593, AP001062.1, SSR4P1, MIR6815, MCM3AP, YBEY, DGCR5, TANGO2, AC006547.2, RTN4R,
SCARF2, P2RX6, ENSG00000284130, ZNF280B, ZNF70, ADORA2A, LRP5L, AL008721.2, GRK3, GRK3-AS1, ENSG00000275942, Z99774.1, ENSG00000276991, LIF, LIF-AS2, RFPL2, SLC5A4-AS1, LINC01399, HMOX1, MCM5, MYH9, TST, ENSG00000235237, PDXP-DT, PDXP,
POLR2F-AS1, PLA2G6, CBY1, FAM227A, TOMM22, ENSG00000228274, SYNGR1, TNRC6B, SLC25A17, ST13, XPNPEP3, EP300-AS1, SMIM45, SMDT1, RRP7A, TTLL1, TSPO, PNPLA3, ENSG00000241990, GTSE1, GTSE1-DT, BRD1, ZBED4, AL022328.1, PLXNB2,
EDEM1, RPUSD3, PRRT3-AS1, TATDN2, SYN2, ENSG00000223398, LINC00620, SH3BP5, RFTN1, PLCL2, SATB1, ZNF385D, UBE2E1, ENSG00000272282, RBMS3, TGFBR2, TRIM71, FBXL2, LOC124909362, OXSR1, ACVR2B-AS1, WDR48, SCN11A, MYRIP, HIGD1A,
ENSG00000280571, FYCO1, ENSG00000288717, CCDC51, TMA7, SHISA5, UQCRC1, NCKIPSD, KLHDC8B, RNF123, IP6K1, MIR5193, HYAL3, NAA80, TUSC2, AC096920.1, CHDH, IL17RB, CCDC66, AC097358.2, IL17RD, AC137936.1, SUCLG2, SUCLG2-DT, EIF4E3,
GPR27, ENSG00000285708, PROK2, LOC105377156, PDZRN3, ENSG00000278934, FAM86DP, LINC02018, CRYBG3, ENSG00000282527, DCBLD2, AC091212.1, TBC1D23, AC129803.1, TRMT10C, CD47, IFT57, PHLDB2, C3orf52, GAP43, AC092468.1, GSK3B-DT, HACD2, ENSG00000239523, MYLK,
ITGB5, HEG1, ZXDC, MIR6825, EEFSEC, RAB7A, HMCES, AC137695.3, EFCAB12, ATP2C1, UBA5, ACAD11, PPP2R3A, PXYLP1, CHST2, WWTR1, TSC22D2, LINC02029, IL12A, TRIM59, TRIM59-IFT80, NMD3, SERPINI1, TERC, Telomerase-vert,
PRKCI, NLGN1, PEX5L, CCDC39-AS1, CCDC39, SOX2, B3GNT5, AP2M1, FAM131A, CLCN2, DNAJB11, TBCCD1, CLDN1, MB21D2, HES1, FAM43A, TNK2, ENSG00000260261, ENSG00000290762, PCYT1A, RNF168, ATP5ME, PCGF3-AS1, TMEM175, GAK,
FGFRL1, ASPNAT, RNF4, ENSG00000249673, RGS12, ADRA2C, KIAA0232, AC097382.3, SH3TC1, HMX1, SLIT2, CCDC149, STIM2, STIM2-AS1, FAM114A1, MIR574, WDR19, ENSG00000249207, ENSG00000272969, CEP135, NAAA, CFAP299, MAPK10, PKD2, AC131944.1,
ENSG00000289034, PYURF, PIGY, PIGY-DT, HERC3, ATOH1, TSPAN5, MCUB, FAM241A, AC106864.1, SYNPO2, NDNF, CCNA2, FAT4, INTU, MAML3, USP38, USP38-DT, ZNF827, POU4F2, EDNRA, PRMT9, ENSG00000287292, FHIP1A, FHIP1A-DT,
ENSG00000251455, ARFIP1, TIGD4, GLRB, GRIA2, RAPGEF2, KLHL2, TLL1, SPOCK3, DDX60L, CLCN3, ENSG00000198948, AADAT, ING2, ENSG00000286256, FAT1, AHRR, EXOC3, ENSG00000221990, ENSG00000248949, NKD2, MTRR, FASTKD3, ROPN1L, ENSG00000250600,
ANKRD33B, CTNND2, TRIO, OTULINL, BASP1, BASP1-AS1, NPR3, LOC124900957, RICTOR, ENSG00000289196, DAB2, ENSG00000289699, RPL37, ISL1, ISL1-DT, PELO-AS1, ELOVL7, ERBIN, CENPH, ENSG00000280187, CDK7, FOXD1, ENSG00000251604, POC5, SERINC5,
ENSG00000288741, ZCCHC9, CKMT2-AS1, CCNH, ENSG00000285190, MEF2C-AS1, ENSG00000287180, SLF1, KIAA0825, AC025766.1, GPR150, FAM174A, FAM174A-DT, NUDT12, SLC25A46, CAMK4, STARD4, STARD4-AS1, REEP5, PHAX, PRRC1, ISOC1, SLC22A5, MIR3936HG, C5orf15,
PPP2CA, ENSG00000270177, ENSG00000272772, ENSG00000289267, CXXC5-AS1, AC008667.3, AC008667.4, ANKHD1-EIF4EBP3, SRA1, KCTD16, RPS14, ZNF300, GM2A, GALNT10, FAXDC2, AC008676.1, THG1L, EBF1, PTTG1, FBLL1, STK10, CPEB4, GPRIN1, AC113391.2, GRK6,
PDLIM7, PHYKPL, CLK4, ZNF354C, MGAT4B, LINC01962, ENSG00000250222, DUSP22, ENSG00000287265, MYLK4, RIPK1, AL138831.2, ENSG00000288904, ECI2-DT, SNRNP48, SLC35B3, ENSG00000285219, TFAP2A, HIVEP1, PHACTR1, ENSG00000145979, ENSG00000289257, CD83, ENSG00000271888, DTNBP1,
KIF13A, KDM1B, CDKAL1, LOC105374971, ENSG00000260455, ALDH5A1, ENSG00000290009, AL021918.3, ZKSCAN8, RPP21, DDX39B, DDX39B-AS1, SNORD84, LSM2, PPT2, PPT2-EGFL8, LOC100507547, ENSG00000285085, TAP2, ENSG00000250264, PSMB9, PHF1, SYNGAP1, ZBTB9, ENSG00000274259,
GRM4, TEAD3, PIM1, RNF8, BTBD9, SAYSD1, KCNK5, DLK2, LOC124901321, NFKBIE, PAQR8, LOC730101, COL19A1, OGFRL1, KHDC1, KHDC1-AS1, ENSG00000243501, MTO1, SH3BGRL2, TENT5A, PGM3, RWDD2A, AKIRIN2, GPR63, ENSG00000283010,
ENSG00000289501, POU3F2, CD24, SESN1, CEP57L1, SLC16A10, TRAF3IP2, PTPRK, ENSG00000289190, ENPP1, STX7, MAP7, VTA1, NMBR, ENSG00000232618, HYMAI, FBXO30, EPM2A-DT, ZBTB2, RGS17, TIAM2, SNX9, DYNLT1, EZR-AS1, LINC02901,
LPAL2, C6orf118, RNASET2, ENSG00000249141, ENSG00000272980, Z94721.3, AFDN, LINC01558, PSMB1, ELFN1-AS1, SDK1, AP5Z1, RADIL, AC006483.2, FAM220A, SMIM10L3, C1GALT1, ICA1, ENSG00000229970, ENSG00000244239, CRPPA, AC003986.2, TRA2A, FAM221A, AC006026.3,
NOD1, STARD3NL, INHBA, BLVRA, MRPS24, URGCP, URGCP-MRPS24, H2AZ2-DT, SEPTIN7P2, ENSG00000291208, IGFBP3, HUS1, RABGEF1, AC027644.3, ENSG00000291153, PMS2P4, CT66, SBDSP1, PMS2P7, STAG3L3, NSUN5, VPS37D, ELN, HIP1, TMEM120A,
STYXL1, MDH2, PTPN12, SEMA3C, CACNA2D1, STEAP2, STEAP2-AS1, VPS50, PPP1R9A, SEM1, ENSG00000284627, SMURF1, ARPC1A, ENSG00000284292, LOC105375421, ATP5MF, ATP5MF-PTCD1, TRIP6, MIR6875, SH2B2, ORAI2, ORC5, EFCAB10, CCDC71L, DUS4L,
COG5, DUS4L-BCAP29, BCAP29, AC004839.2, PNPLA8, CAV2, CAV2-DT, CAV1, ENSG00000277583, CPED1, CADPS2, CALU, ATP6V1F, FLNC-AS1, SMO, TMEM209, SSMEM1, CEP41, SLC35B4, TCAF1, ZNF746, CDK5, TMUB1, CHPF2, WDR86,
WDR86-AS1, XRCC2, HTR5A, RNF32, RNF32-DT, MNX1, ENSG00000243479, FBXO25, ERICH1, CTSB, TRMT9B, LZTS1, GFRA2, TNFRSF10B, TNFRSF10B-AS1, AC107373.2, NEFL, EPHX2, ELP3, EXTL3-AS1, AC131254.2, LEPROTL1, ENSG00000289334, RNF122, PLPP5,
LINC03042, TACC1, ENSG00000271938, ENSG00000289603, ENSG00000233858, RGS20, CHCHD7, TOX-DT, ENSG00000251396, AC084082.1, ENSG00000287230, RDH10, RPL7, AC009812.1, RALYL, RIPK2, PARAIL, CIBAR1, RAD54B, PLEKHF2, GDF6, KCNS2, RSPO2, CCN3, DEPTOR,
ENSG00000245330, ZHX2, ENSG00000272384, DERL1, AC068228.3, RNF139, RNF139-DT, MTSS1, NSMCE2, WASHC5, TRIB1, MIR1204, KHDRBS3, AC040914.1, SLC45A4, JRK, LY6K, LY6E, ENSG00000247317, ENSG00000272172, GFUS, GRINA, DGAT1, RIC1, INCR1,
ERMP1, LINC02851, ENSG00000288876, DENND4C, MLLT3, CDKN2B-AS1, AL449423.1, DMRTA1, ACO1, SUGT1P1, KIF24, NUDT2, CNTFR, STOML2, GLIPR2, ENSG00000180071, ENSG00000204860, ENSG00000224825, RFK, RASEF, AL499602.1, NAA35, AUH, ZNF484, WNK2,
PTPDC1, ERCC6L2-AS1, ERCC6L2, STX17, ENSG00000255145, NIPSNAP3A, CTNNAL1, ZNF483, UGCG, SLC31A2, ZNF618, TNC, NDUFA8, MORN5, LHX6, WDR38, ENSG00000229582, SLC2A8, CDK9, MIR3960, MIR2861, ENG, AK1, BBLN, DNM1,
MIR199B, TRUB2, COQ4, SPTAN1, LOC101929270, DYNC2I2, C9orf50, HMCN2, ENSG00000289933, ENSG00000289000, GFI1B, DBH, BRD3, CARD9, ENSG00000289701, AJM1, ENSG00000148362, GRIN1, SSNA1, ANAPC2, NELFB, TOR4A, NSMF, ZMYND19, ENSG00000169093,
PRKX, ARHGAP6, GPM6B, MOSPD2, FANCB, AP1S2, NHS, SCML1, SCML2, PDHA1, MAP3K15, EIF1AX, CNKSR2, LOC124905258, NR0B1, SRPX, ZNF674-AS1, ZNF674, SYN1, SLC38A5, PRAF2, GPKOW, CCDC22, MAGED1, SMC1A,
RIBC1, APEX2, RRAGB, XIST, ENSG00000278039, LOC124905233, TRMT2B, GLA, HNRNPH2, BEX1, LL0XNC01-250H12.3, PRPS1, TMEM164, LINC01285, UBE2A, CHCHD2P1, RAB33A, ENSG00000225046, RBMX2, ENOX2, HS6ST2, MAP7D3, EOLA1, EOLA1-DT, ENSG00000241489,
HMGB3, VMA21, AF274853.1, TREX2, SLC6A8, ABCD1, MECP2, FLNA, CMC4, LINC01409, ENSG00000291215, AL645608.2, SAMD11, RNF223, INTS11, CPTP, MXRA8, MRPL20-AS1, FNDC10, ENSG00000286989, CDK11B, FO704657.1, WRAP73, LINC01134, ESPN,
GPR157, CLSTN1, ENSG00000272078, MTOR, DISP3, FHAD1, DNAJC16, EPHA2, ENSG00000227959, ATP13A2, ENSG00000288636, UBR4, MICOS10, MICOS10-DT, ENSG00000270136, HTR6, NBPF3, EPHB2, E2F2, ID3, ENSG00000284657, GPATCH3, AHDC1, MED18, GMEB1,
PTPRU, ADGRB2, EIF3I, TMEM234, TMEM54, RNF19B, ENSG00000278966, TRIM62, DLGAP3, MAP7D1, FHL3, LINC01343, AKIRIN1, BMP8B, LOC101929536, LOC130932201, CAP1, ZFP69B-DT, CITED4, RIMKLA, ZMYND12, PPCS, ERMAP, SVBP, ENSG00000288955,
CFAP144, DMAP1, BTBD19, ENSG00000290041, KLHL27, ENSG00000290102, RNF11, SCP2, SLC1A7, LRP8, ENSG00000225675, PLPP3, PRKAA2, KANK4, ALG6, RAVER2, SGIP1, ZRANB2, ACADM, ENSG00000230863, MCOLN2, SH3GLB1, CLCA4-AS1, ENSG00000286758, MTF2,
FNBP1L, ARHGAP29, MIR2682, MIR137, PLPPR5, SLC35A3, AC118553.1, ENSG00000283761, DBT, ENSG00000230287, VAV3-AS1, ENSG00000290126, STXBP3, WDR47, TMEM167B, TMEM167B-DT, STRIP1, LOC105378895, KCNC4, KCNC4-DT, LINC01356, ENSG00000224167, CD101-AS1, PHGDH, AC244453.2,
NBPF15, GPHRA, NBPF25P, LIX1L, LOC124904634, RNVU1-8, ENSG00000180867, GPHRB, LOC124904411, H2BC18, MINDY1, PRUNE1, LYSMD1, ENSG00000163156, VPS72, POGZ, TDRKH, TDRKH-AS1, THEM4, S100A6, S100A16, S100A1, S100A13, NPR1, HAX1,
IL6R, PYGO2, ENSG00000271380, EFNA4, EFNA4-EFNA3, ENTREP3, HCN3, ASH1L-AS1, SLC25A44, GLMP, BCAN-AS2, NES, ENSG00000290105, NDUFS2, ENSG00000227907, AL359962.3, FMO4, MIR199A2, ENSG00000230630, C1orf220, RALGPS2, SOAT1, XPR1, IER5, ENSG00000289589,
ARPC5, C1orf21, C1orf21-DT, LINC01036, BRINP3-DT, ASPM, DENND1B, KIF21B, AL358473.1, CSRP1, CSRP1-AS1, SYT2, ENSG00000228288, AC098934.4, ENSG00000291234, ADIPOR1, MDM4, LRRN2, NUAK2, CDK18, G0S2, C1orf74, RD3, AC105275.1, ENSG00000237980,
PROX1-AS1, KCNK2, SLC30A10, ENSG00000227925, NVL, SDE2, ENSG00000289341, ACBD3, SIPA1L2, MAP3K21, LNCATV, RBM34, ENSG00000289114, NID1, GPR137B, AL359764.2, EXO1, ENSG00000288723, RNU1-132P, AL591848.3, ZNF670-ZNF695, ZNF670, LINC02897, TRIM58, DIP2C,
NET1, ENSG00000242147, ENSG00000289395, CCDC3, CACNB2, PIP4K2A, BAMBI, AL359546.1, CUL2, FZD8, LINC01264, WASHC2C, ENSG00000290460, TMEM273, AC022387.2, LRRTM3, ENSG00000289325, PBLD, RUFY2, STOX1, AC073176.2, VCL, AC010997.3, FAS, ACTA2,
KIF20B, AL157400.3, CPEB3, PLCE1, R3HCC1L, CHUK, ENSG00000227492, SEMA4G, FGF8, HPS6, PITX3, CALHM2, STN1, LOC105378482, DUSP5, HSPA12A, SHTN1, AC023283.1, PLPP4, CHST15, C10orf90, VENTX, BET1L, B4GALNT4, TALDO1,
PNPLA2, PRADX, CD81, CD81-AS1, TSSC4, STIM1, STIM1-AS1, AC090587.2, MIR4687, APBB1, RIC3, RIC3-DT, TRIM66, RPL27A, LINC02709, CTR9, PLEKHA7, ENSG00000290957, KCNJ11, SERGEF, TSG101, ENSG00000289499, TMEM86A, SVIP, AC006299.1,
KIF18A, WT1, WT1-AS, ENSG00000273677, ENSG00000278822, ABTB2, SLC1A2, SLC1A2-AS2, API5, ALKBH3-AS1, AC087521.3, ACCS, ZNF408, ARHGAP1, LRP4, PSMC3, PTPMT1, UBE2L6, MIR130AHG, FAM111B, ENSG00000289635, FAM111A, FAM111A-DT, LOC100422399, DTX4,
SYT7, DAGLA, ROM1, EML3, AP006333.1, MIR7155, RPS6KA4, BATF2, TIGD3, ENSG00000289231, RNASEH2C, MUS81, C11orf68, DRAP1, AP001107.3, PELI3, SPTBN2, AP001885.2, RPS6KB2, NDUFS8, GLTC1, TESMIN, FGF19, AP000879.2, FADD,
RNF121, XNDC1N, XNDC1N-ZNF705EP-ALG1L9P, LRRC51, LRTOMT, NUMA1, PHOX2A, DGAT2, DGAT2-DT, UVRAG, ENSG00000255507, LRRC32, ACER3, PAK1, RAB30, RAB30-DT, ME3, GRM5, MED17, FUT4, ENDOD1, MTMR2, ARHGAP42, ARHGAP42-AS1, YAP1-DT,
GUCY1A2, ALKBH8, EXPH5, SIK2, TIMM8B, SDHD, ENSG00000255292, ENSG00000288070, TTC12, TTC12-DT, CADM1, ENSG00000235910, SIK3, AP000936.1, CEP164, AP000892.1, AP000757.2, BCL9L, MIR4492, RPS25, TRAPPC4, ENSG00000283704, NECTIN1, GRIK4, SC5D,
SCN3B, HYLS1, FOXRED1, SRPRA, FLI1, LINC02731, JAM3, GLB1L3, ENSG00000289399, WNK1, FBXL14, PARP11, VAMP1, CHD4, USP5, LRRC23, ENO2, FOXJ2, FAM66C, LOC105369728, ENSG00000291107, LINC02955, RASSF8, RASSF8-AS1, AC022509.4,
ERGIC2, TMTC1, TSPAN11, PKP2, CPNE8, ENSG00000257718, LRRK2, LINC01779, ADAMTS20, SLC38A2-AS1, AMIGO2, RPAP3, ENSG00000257433, VDR, AC121338.2, KCNH3, AC020612.4, TMBIM6, GPD1, DIP2B, TFCP2, ATG101, IGFBP6, ATF7, ATF7-NPFF,
HOXC13, HOXC13-AS, HOXC8, HOXC5, BLOC1S1, ENSG00000258311, ESYT1, AC034102.6, RNF41, GLI1, MBD6, AGAP2-AS1, BEST3, KRR1, ZDHHC17, CSRP2, DUSP6, BTG1, ENSG00000245904, CDK17, AC078916.1, BLTP3B, BLTP3B-DT, CHPT1, NUP37,
C12orf42, APPL2, AC078874.1, NUAK1, POLR3B, ENSG00000258072, TMEM119, GLTP, AC007834.1, GIT2, C12orf76, PPTC7, CUX2, ALDH2, RPL6, OAS3, MAP1LC3B2, RNF10, LOC128071547, CABP1-DT, UNC119B, ACADS, P2RX4, RNF34, ENSG00000256742,
SETD1B, B3GNT4, DENR, AC027290.1, OGFOD2, ENSG00000256028, ENSG00000178882, UBC, MIR5188, ZNF605, LATS2, PARP4, NUP58, AL590787.1, WASF3, ENSG00000289302, ENSG00000225039, UBE2L5, ENSG00000237879, AL138708.1, ENSG00000237637, PROSER1, NHLRC3, SLC25A15, AL138963.4,
MLNR, TMEM272, ENSG00000285444, NEK5, LOC101929657, THSD1, AC001226.1, MIR17HG, TGDS, FARP1, ENSG00000280734, AL355338.1, LINC00460, RAB20, NAXD, NAXD-AS1, GAS6, GAS6-DT, ENSG00000259003, ENSG00000259054, AJUBA, ENSG00000258457, ENSG00000259132, C14orf93, LOC105370705,
ACIN1, DHRS4-AS1, RNF31, PSME2, ENSG00000259529, SCFD1, EGLN3, LRFN5, AL133485.3, PYGL, ARID4A, DAAM1, PCNX4, PCNX4-DT, SIX4, EXD2, AL359317.1, CCDC177, DNAL1, EIF2B2, MLH3, GPATCH2L, AC016526.4, VASH1, VIPAS39,
TSHR, GALC, EML5, TTC8, GSC, ENSG00000285205, SYNE3, TUNAR, C14orf132, ATG2B, GSKIP, SETD3, BEGAIN, ENSG00000289049, DYNC1H1, ZNF839, CINP, TECPR2, ANKRD9, CKB, ENSG00000258748, TMEM179, MIR4710, AL583722.2, ZBTB42,
CLBA1, CRIP2, CYFIP1, GABRB3, NSMCE3, ENSG00000259720, OTUD7A, ARHGAP11A, ENSG00000262728, ARHGAP11A-SCG5, FMN1, LOC105370759, SLC12A6, GOLGA8B, ZNF770, THBS1, INAFM2, RAD51, RAD51-AS1, OIP5, NUSAP1, RPAP1, TYRO3, LOC105370791, JMJD7-PLA2G4B,
JMJD7, AC020659.2, FRMD5, CTDSPL2, CEP152, ENSG00000259700, MIR4716, USP8, ONECUT1, MNS1, TCF12, AC018904.2, RNF111, GTF2A2, TPM1, CSNK1G1, AC013553.3, RAB11A, MAP2K1, ANP32A, GLCE, ENSG00000245750, UACA, THAP10, LOXL1,
RN7SL429P, SEMA7A, UBL7, UBL7-DT, ENSG00000275527, MPI, RPP25, SIN3A, FBXO22, RCN2, LINGO1, ADAMTS7P3, CIB2, HYKK, LOC646938, ENSG00000238166, CTSH, ZFAND6, MESD, SAXO2, WDR93, PEX11A, ARPIN, ARPIN-AP3S2, VPS33B,
VPS33B-DT, AC068831.6, ENSG00000284946, ENSG00000258665, FAM174B, RGMA, MCTP2, ARRDC4, SYNM, ENSG00000259579, ALDH1A3, ALDH1A3-AS1, MIR3176, RAB40C, STUB1-DT, WDR24, Z92544.2, FBXL16, BAIAP3, UNKL-AS1, IFT140, SPSB3, MSRB1, NHERF2, ENSG00000260874,
NTN3, TBC1D24, ENSG00000260565, PKMYT1, TNFRSF12A, CLDN6, LOC124903629, ZNF213, ZNF213-AS1, LINC00921, ENSG00000290183, TIGD7, ZNF75A, SLX4, TFAP4, USP7-AS1, DEXI, CPPED1, MIR193B, NDE1, ARL6IP1, ENSG00000260342, VPS35L, PDZD9, MOSMO,
AC092119.3, ZKSCAN2, ZKSCAN2-DT, AC145285.6, ATP2A1, ATP2A1-AS1, ENSG00000238045, PRRT2, ENSG00000280893, CORO1A, ZNF747, ZNF747-DT, ENSG00000261459, FBXL19, AMFR, OGFOD1, NUDT21, POLR2C, ADGRG1, AC010542.4, CMTM3, FBXL8, AC027682.4, CARMIL2, ACD,
PARD6A, THAP11, PLA2G15, TERF2, COG4, SF3B3, IL34, ENSG00000260156, PHLPP2, AC009097.4, ZNF821, RFWD3, TMPOP2, BCAR1, AC009139.1, WWOX, C16orf46, ENSG00000245059, MIR6504, MLYCD, NECAB2, HSDL1, DNAAF1, KLHL36, KIAA0513,
ENSG00000289551, LINC02139, CLMB, COX4I1, EMC8, FBXO31, ENSG00000260443, SNAI3-AS1, ENSG00000267048, DRC4, CRK, PITPNA, SLC43A2, MIR22HG, OVCA2, AC090617.10, HIC1, RAP1GAP2, CAMKK1, PSMB6, PLD2, ENSG00000262678, DERL2, MIS12, BCL6B,
NEURL4, KCTD11, TMEM102, CHRNB1, SNORA48, CD68, AC129492.2, STX8, SCO1, TMEM220, TMEM220-AS1, ENSG00000285220, LRRC75A, RASD1, AC087164.1, FLII, TRIM16L, SLC47A1, NATD1, KCNJ12, NLK, AC002094.4, PHF12, ENSG00000248121, ENSG00000290395,
ENSG00000278977, ENSG00000264300, LRRC37B, TMEM132E-DT, TMEM132E, PEX12, AP2B1, LOC105371749, ENSG00000275613, LOC100287808, CWC25, MIR4727, CACNB1, FBXL20, AC005288.1, ORMDL3, NT5C3B, KLHL11, PTGES3L-AARSD1, RUNDC1, PTGES3L, BRCA1, NBR1, ENSG00000267002, ENSG00000267340,
DHX8, DUSP3, MPP3, LOC124904152, LSM12, HDAC5, AC003102.1, FZD2, MEIOC, PLCD3, ACBD4, ENSG00000233483, ENSG00000267278, KANSL1-AS1, COPZ2, MIR152, IGF2BP1, AC091133.3, NXPH3, KAT7, LOC101927253, AC005920.1, AC005920.3, SPAG9, ENSG00000263096,
MMD, LPO, TSPOAP1-AS1, SUPT4H1, RNVU1-34, YPEL2, RNFT1, RNFT1-DT, ENSG00000213228, PPM1D, BRIP1, METTL2A, TLK2, AC005828.4, CYB561, LRRC37A3, CEP112, CACNG4, ENSG00000289877, PITPNC1, KCNJ2-AS1, CDC42EP4, BTBD17, RAB37, TMEM94,
GALK1, ACOX1, TEN1, TEN1-CDK3, CDK3, CYGB, ENSG00000267676, SOCS3, SOCS3-DT, LGALS3BP, ENGASE, BAIAP2-DT, MIR657, MIR3065, MIR338, SLC38A10, SIRT7, DCXR, DCXR-DT, UTS2R, FN3KRP, ENSG00000263063, COLEC12, DLGAP1, AP005202.1,
ARHGAP28, ENSG00000266441, LAMA1, RAB31, ENSG00000266955, LDLRAD4, ABHD3, AC027449.1, ANKRD29, LAMA3, AC017100.1, RNF125, ENSG00000263917, ENSG00000267642, AC104985.2, DTNA, SETBP1, ENSG00000280365, ENSG00000267764, AC100778.1, AC100778.4, SMAD4, ENSG00000289868, C18orf54, STARD6,
RNU6-742P, MALT1, MALT1-AS1, ZCCHC2, RTTN, LOC105372180, ZNF516, ZNF516-DT, PLPP2, BSG, ENSG00000267751, PALM, ABCA7, ENSG00000279753, CBARP, ENSG00000267778, OAZ1, ENSG00000273734, LINGO3, TJP3, HDGFL2, SEMA6B, AC005523.1, KHSRP, PEX11G,
PNPLA6, ELAVL1, ENSG00000289255, AC022146.2, MARCHF2, ENSG00000267986, ENSG00000283108, FBXL12, UBL5, ZNF653, ENSG00000267477, ZNF441, ZNF433-AS1, GET3, AC018761.2, RTBDN-AS1, GCDH, ENSG00000267598, ENSG00000267519, PRKACA, NOTCH3, AP1M1, AC020911.3, KLF2, CALR3,
C19orf44, NR2F6, BABAM1, ENSG00000269307, RAB3A, PGPEP1, GDF15, ISYNA1, KLHL26, ENSG00000288837, ENSG00000213999, ENSG00000064489, RFXANK, BORCS8, PLEKHF1, ZNF536, ANKRD27, RHPN2, GARRE1, FXYD5, ENSG00000289845, U2AF1L4, ENSG00000188223, PSENEN, ENSG00000267120,
ENSG00000280194, LRFN3, SDHAF1, SYNE4, ZNF382, ZNF383, ZNF607, ENSG00000267552, CATSPERG, AC011455.1, SARS2, MRPS12, GMFG, SAMD4B, ZFP36, EID2B, AC011500.3, ZNF780A, AC005614.1, ENSG00000269749, MAP3K10, LTBP4, TGFB1, GSK3A, ENSG00000279539,
MEGF8, ZNF234, ENSG00000289428, RELB, ZNF296, PPM1N, RTN2, IRF2BP1, MYPOP, DACT3, DACT3-AS1, AP2S1, ZC3H4, PLA2G4C, AC011466.1, EMP3, SAXO3, PTH2, SNORD33, SNORD32A, SNORD34, PRR12, AC011495.3, MED25, PTOV1,
PTOV1-AS1, PNKP, NR1H2, AC008655.2, SMIM47, AC010325.2, ETFB, ENSG00000269403, ZNF610, PRPF31, TFPT, ENSG00000224579, PPP6R1, TMEM190, AC020922.3, ZNF470, ZNF470-DT, ZNF749, ZNF606, ZNF606-AS1, ZNF329, ZNF544, ENSG00000283515, ERVK3-1, AC108488.1,
RPS7, LOC124907726, AC010729.2, MBOAT2, ENSG00000290023, GRHL1, KCNF1, SLC66A3, LINC01376, MIR4757, UBXN2A, ENSG00000289567, ENSG00000235072, CIMIP2C, ZNF513, LBH, AC009305.1, EHD3, LTBP1, CRIM1, FEZ2, STRN, SLC8A1, SIX2, PPP1R21,
ENSG00000272663, CIMIP6, MTIF2, LGALSL, ENSG00000223935, ACTR2, ENSG00000273763, APLF, FBXO48, PCYOX1, TEX261, LOC105374796, ENSG00000258881, TTC31, CCDC142, LBX2, DOK1, HK2-DT, ENSG00000186854, KCMF1, ATOH8, MRPS5, ANKRD36, AFF3, AC092667.1,
LONRF2, RPL31, AC016738.1, CNOT11, LINC01886, ENSG00000259863, MERTK, TTL, CKAP2L, SCTR-AS1, CLASP1, NIFK-AS1, BIN1, IWS1, HS6ST1, SMIM39, NCKAP5-AS2, LRP1B, ZEB2-AS1, LYPD6B, LYPD6, SCN9A, ENSG00000254552, CYBRD1, AC078883.2,
RAPGEF4-AS1, LOC100289479, AC010894.3, HOXD11, HOXD8, ENSG00000237380, COL5A2, HIBCH, HECW2, NDUFB3, HYCC2, ALS2, AC064836.3, ICA1L, NBEAL1, CYP20A1, ENSG00000289294, AC080075.1, RAPH1, PARD3B, FZD5, ERBB4, FN1, ENSG00000230695, IGFBP2,
ENSG00000233143, ARPC2, CTDSP1, RNF25, STK36, CDK5R2, ZFAND2B, ANKZF1, AC114803.1, PTPRN, ITM2C, ARMC9, ENSG00000277986, NPPC, AC012076.1, TWIST2, NDUFA10, KIF1A, AL110114.1, AL117335.1, SIRPA, CPXM1, CDC25B, MAVS, RNF24,
ADRA1D, AL133396.2, TMX4, LAMP5-AS1, ISM1, BFSP1, DTD1, LINC00652, LCDR, NAPB, AL157413.1, ZNF337, BCL2L1, MMP24, CEP250, EPB41L1, CTNNBL1, SACK1D, CHD6, MYBL2, GDAP1L1, KCNK15, RBPJL, SYS1, SYS1-DBNDD2,
AL357558.1, KCNG1, TSHZ2, ZNF217, MC3R, ENSG00000291067, RAB22A, PHACTR3, ENSG00000273812, ENSG00000289634, BIRC7, NKAIN4, ARFGAP1, PTK6, MYT1, MIS18A-AS1, IFNAR2, IFNAR2-IL10RB, DONSON, AP000317.1, ENSG00000288711, CBR3, DOP1B, ATP5MFP1, ABCG1,
NDUFV3, AP001053.1, CSTB, PWP2, AP001063.1, POFUT2, ENSG00000289511, CECR2, SLC25A1, UFD1-AS1, C22orf39, ARVCF, ZNF74, SPECC1L, ENSG00000215464, SPECC1L-ADORA2A, GAS2L1, AC000035.1, CASTOR1, TCN2, SLC35E4, RNF185, MIR3928, DEPDC5, Z82244.1,
RASD2, MIR6819, MYH9-DT, CARD10, SH3BP1, ENSG00000285304, EIF3L, POLR2F, C22orf23, KDELR3, SUN2, CBX7, MRTFA, TOB2, ENSG00000184068, NDUFA6, NDUFA6-DT, LINC01315, LOC101927344, PACSIN2, PHF21B, KIAA0930, FBLN1, ENSG00000182257, ENSG00000235159,
ENSG00000289044, TRMU, ALG12, CRELD2, MOV10L1, SELENOO, TRABD-AS1, NCAPH2, LMF2, ARSA, ENSG00000289244, RPL23AP82, CNTN4, ENSG00000288831, ARL8B, AC026202.2, AC026202.3, VHL, IRAK2, ENSG00000272410, ATG7, CAND2, SNORA7A, AC087591.1, DPH3,
OXNAD1, ENSG00000228956, RBMS3-AS2, ACAA1, AC092053.2, ENSG00000223797, POMGNT2, TCAIM, AC104187.1, LRRC2, NBEAL2, SETD2, ENSG00000227398, CSPG5, CDC25A, PLXNB1, ENSG00000164053, AC134772.1, P4HTM, WDR6, QRICH1, ENSG00000290315, DAG1, BSN, BSN-DT,
MST1, INKA1, RBM5, SEMA3F, LINC03143, MIR6872, ENSG00000285685, STIMATE, STIMATE-MUSTN1, SFMBT1, ENSG00000280417, PRKCD, WNT5A-AS1, APPL1, HESX1, DENND6A, DENND6A-DT, FLNB, PDZRN3-AS1, CNTN3, ROBO2, C3orf38, CPOX, ST3GAL6, RPL24

Transcription factor: MYCN (MYCN proto-oncogene, bHLH transcription factor)
